PMC2801177__F4
Homo sapiens, Harmonizome dataset PFOCR Pathway Figure Associations 2023

Identification of candidate molecular network for miRNAs most highly changed in response to DEP (Pathway Figure Optical Character Recognition, )

Study: PMC2801177
Link: https://pfocr.wikipathways.org/figures/PMC2801177__F4.html
Set type: pathway

Genes (22):
- TRPC1 (transient receptor potential cation channel subfamily C member 1)
- PTEN (phosphatase and tensin homolog)
- BMPR2 (bone morphogenetic protein receptor type 2)
- NR5A2 (nuclear receptor subfamily 5 group A member 2)
- SNAP25 (synaptosome associated protein 25)
- PLK2 (polo like kinase 2)
- NR3C2 (nuclear receptor subfamily 3 group C member 2)
- HSPA5 (heat shock protein family A (Hsp70) member 5)
- CEBPB (CCAAT enhancer binding protein beta)
- GATA3 (GATA binding protein 3)
- DNAJA2 (DnaJ heat shock protein family (Hsp40) member A2)
- SHROOM3 (shroom family member 3)
- CFTR (CF transmembrane conductance regulator)
- TNPO1 (transportin 1)
- NCOA1 (nuclear receptor coactivator 1)
- PITX2 (paired like homeodomain 2)
- EPS8 (EGFR pathway substrate 8, signaling adaptor)
- ESRRG (estrogen related receptor gamma)
- ZBTB44 (zinc finger and BTB domain containing 44)
- CUL4A (cullin 4A)
- BMP2 (bone morphogenetic protein 2)
- ACVR2B (activin A receptor type 2B)
